Set: Peripheral Arterial Disease
Species: Homo sapiens
Database: Enrichr library PhenGenI Association 2021
Set type: genes mapped to variants associated with a trait
Resource: https://www.ncbi.nlm.nih.gov/gap/phegeni

Genes (12):
- ATXN2 (ataxin 2)
- CSMD3 (CUB and Sushi multiple domains 3)
- EDNRA (endothelin receptor type A)
- HDAC9 (histone deacetylase 9)
- IGLL1 (immunoglobulin lambda like polypeptide 1)
- MAPK10 (mitogen-activated protein kinase 10)
- MIR4675 (microRNA 4675)
- NEBL (nebulette)
- OSBPL10 (oxysterol binding protein like 10)
- PCAT14 (prostate cancer associated transcript 14)
- PSMA6P4 (proteasome subunit alpha 6 pseudogene 4)
- RPL7AP61 (ribosomal protein L7a pseudogene 61)
